Organism: Mus musculus
Source: Rat Genome Database disease ontology annotations
Evidence codes: IAGP association of genotype and phenotype; IGI genetic interaction; IMP mutant phenotype; ISO sequence orthology

Genes annotated directly (15):
- Rxylt1 (ribitol xylosyltransferase 1): ISO from CTD; ISO from ClinVar PMID:25741868
- Pomgnt2 (protein O-linked mannose beta 1,4-N-acetylglucosaminyltransferase 2): IMP PMID:26060116; ISO from CTD
- Pomgnt1 (protein O-linked mannose beta 1,2-N-acetylglucosaminyltransferase): IAGP from MouseDO; ISO from CTD; ISO from ClinVar PMID:11709191; 6 more
- Tspan1 (tetraspanin 1): ISO from ClinVar PMID:11709191
- Crppa (CDP-L-ribitol pyrophosphorylase A): ISO from CTD PMID:22522420
- Aqp4 (aquaporin 4): IGI PMID:20680099
- Large1 (LARGE xylosyl- and glucuronyltransferase 1): ISO from CTD; ISO from ClinVar PMID:25741868
- Pomt1 (protein-O-mannosyltransferase 1): ISO from CTD; ISO from ClinVar PMID:11053679; ISO from ClinVar PMID:11320179; 4 more
- Fktn (fukutin): IMP PMID:24824861; ISO from CTD; ISO from ClinVar PMID:10545611; 3 more
- Pomt2 (protein-O-mannosyltransferase 2): ISO from CTD; ISO PMID:15894594; ISO from ClinVar PMID:17634419; 1 more
- Fkrp (fukutin related protein): ISO from CTD; ISO from ClinVar PMID:10838249; ISO from ClinVar PMID:11071142; 2 more
- Ddx3x (DEAD box helicase 3, X-linked): ISO from ClinVar PMID:25741868
- Celsr1 (cadherin, EGF LAG seven-pass G-type receptor 1): ISO from ClinVar PMID:25741868
- Dag1 (dystroglycan 1): IGI PMID:24824861; IMP PMID:18923033; ISO from CTD
- Col4a1 (collagen, type IV, alpha 1): IAGP from MouseDO

Genes annotated directly: ISO from CTD (4):
B3galnt2 B4gat1 Gmppb Pomk

Further genes annotated to more specific terms (3):
- Pms2 (PMS1 homolog2, mismatch repair system component)
- Cacnb1 (calcium channel, voltage-dependent, beta 1 subunit)
- Ep300 (E1A binding protein p300)

Disease: Walker-Warburg syndrome
A congenital muscular dystrophy that is characterized by hypotonia, seizures, severe intellectual and developmental disability, eye abnormalities and early death and has material basis in mutations in multiple genes including POMT1, POMT2, ISPD, FKTN, FKRP, and LARGE1.
Identifier: DOID:0050560
Synonyms: alpha dystroglycanopathies; Chemke syndrome; MEB (Muscle-Eye-Brain) Syndrome; Muscle Eye Brain Disease; Muscle-Eye-Brain Diseases; Muscular Dystrophy, Limb-Girdle, Autosomal Recessive, With Mental Retardation
Parent terms: is a congenital muscular dystrophy; is a autosomal recessive disease; is a syndrome; is a Hereditary Eye Diseases; is a Cobblestone Lissencephaly
Child terms with annotated genes: congenital muscular dystrophy-dystroglycanopathy type A (18); Congenital Muscular Dystrophy with Central Nervous System Involvement (1)
